Organism: Homo sapiens
Source: Harmonizome dataset HMDB Metabolites of Enzymes
Set type: metabolite
Association: protein-metabolite associations by manual literature curation
Measurement: association by literature curation

Genes (34):
APOA1, APOA4, APOA5, APOB, APOC3, APOE, CD36, CEL, CES1, CETP, CPT1A, CPT1B, CPT2, DGAT1, DGAT2, LIPA, LIPC, LIPE, LIPF, LIPG, LPL, MGLL, MOGAT1, MOGAT2, MOGAT3,
MTTP, P4HB, PLB1, PNLIP, PNLIPRP1, PNLIPRP2, PNPLA3, PNPLA4, SLC27A1

Gene list: TG(18:3(9Z,12Z,15Z)/20:5(5Z,8Z,11Z,14Z,17Z)/20:5(5Z,8Z,11Z,14Z,17Z))
Link: http://www.hmdb.ca/metabolites/HMDB55333
